Craniofrontonasal dysplasia
Homo sapiens, Comparative Toxicogenomics Database

Identifier: MESH:C536456

Marker or mechanism genes (4):
- EDA (ectodysplasin A): PMID 17941886
- EFNB1 (ephrin B1): PMID 15124102, 15166289, 16639408, 16685650, 17941886
- OPHN1 (oligophrenin 1): PMID 17941886
- PJA1 (praja ring finger ubiquitin ligase 1): PMID 17941886
